microRNA set: SLC25A6
Species: Homo sapiens
Database: miEAA, miRTarBase mature

microRNAs (21):
hsa-miR-139-5p, hsa-miR-4514, hsa-miR-3148, hsa-miR-5787, hsa-miR-423-3p, hsa-miR-4646-5p, hsa-miR-16-5p, hsa-miR-549a-3p, hsa-miR-204-3p, hsa-miR-4505, hsa-miR-6733-5p, hsa-miR-4668-5p, hsa-miR-940, hsa-miR-6808-5p, hsa-miR-4438, hsa-miR-6739-5p, hsa-miR-3153, hsa-miR-7151-3p, hsa-miR-421, hsa-miR-4692, hsa-miR-6893-5p
